Gene set: snrpd1
Organism: Homo sapiens
Source: Harmonizome dataset GeneRIF Biological Term Annotations
Set type: biological term
Association: gene-biological term associations from literature-supported statements describing functions of genes
Measurement: association by literature curation
small nuclear ribonucleoprotein D1 polypeptide 16kDa. This gene encodes a small nuclear ribonucleoprotein that belongs to the SNRNP core protein family. The protein may act as a charged protein scaffold to promote SNRNP assembly or strengthen SNRNP-SNRNP interactions through nonspecific electrostatic contacts with RNA. Two transcript variants encoding different isoforms have been found for this gene. [provided by RefSeq, May 2014] (NCBI Entrez Gene Database, 6632)

Genes (3):
- COIL (coilin)
- SMN1 (survival of motor neuron 1, telomeric)
- SNRPD1 (small nuclear ribonucleoprotein D1 polypeptide)
